Organism: Homo sapiens
Source: Enrichr library Reactome 2022
Set type: genes taking part in a curated pathway
Resource: https://reactome.org/download-data

Genes (25):
- ACD (ACD shelterin complex subunit and telomerase recruitment factor)
- CHTF18 (chromosome transmission fidelity factor 18)
- CHTF8 (chromosome transmission fidelity factor 8)
- CTC1 (CST telomere replication complex component 1)
- DSCC1 (DNA replication and sister chromatid cohesion 1)
- PCNA (proliferating cell nuclear antigen)
- POLA1 (DNA polymerase alpha 1, catalytic subunit)
- POLA2 (DNA polymerase alpha 2, accessory subunit)
- POLD1 (DNA polymerase delta 1, catalytic subunit)
- POLD2 (DNA polymerase delta 2, accessory subunit)
- POLD3 (DNA polymerase delta 3, accessory subunit)
- POLD4 (DNA polymerase delta 4, accessory subunit)
- POT1 (protection of telomeres 1)
- PRIM1 (DNA primase subunit 1)
- PRIM2 (DNA primase subunit 2)
- RFC2 (replication factor C subunit 2)
- RFC3 (replication factor C subunit 3)
- RFC4 (replication factor C subunit 4)
- RFC5 (replication factor C subunit 5)
- SLC19A1 (solute carrier family 19 member 1)
- STN1 (STN1 subunit of CST complex)
- TERF1 (telomeric repeat binding factor 1)
- TERF2 (telomeric repeat binding factor 2)
- TERF2IP (TERF2 interacting protein)
- TINF2 (TERF1 interacting nuclear factor 2)

Set: Polymerase Switching On C-strand Of Telomere R-HSA-174411
